CDKL3 (Homo sapiens): relations recorded in curated interaction databases

CDKL3 interacts with AMY1A (IntAct/BioGRID) [PMID 32707033]; AMY1B (IntAct/BioGRID) [PMID 32707033]; AMY1C (IntAct/BioGRID) [PMID 32707033]; APP (BioGRID) [PMID 21244100, 21832049]; ATG4A (IntAct/BioGRID) [PMID 25416956]; CBR1 (IntAct/BioGRID) [PMID 32707033]; CDK6 (IntAct/BioGRID) [PMID 23602568]; CYSRT1 (IntAct/BioGRID) [PMID 32296183]; DISC1 (IntAct/BioGRID) [PMID 32296183]; DNAAF6 (IntAct/BioGRID) [PMID 25416956]; DSC3 (IntAct/BioGRID) [PMID 32707033]; DSP (IntAct/BioGRID) [PMID 32707033]; E2F1 (BIND) [PMID 12808131]; ECM1 (IntAct/BioGRID) [PMID 32707033]; ESD (IntAct/BioGRID) [PMID 32707033]; FXR1 (IntAct/BioGRID) [PMID 32296183]; FXR2 (IntAct/BioGRID) [PMID 25416956, 31515488, 32296183]; GDPD3 (IntAct/BioGRID) [PMID 32707033]; GGA1 (IntAct/BioGRID) [PMID 21988832]; GNB1 (IntAct/BioGRID) [PMID 32707033]; GNB2 (IntAct/BioGRID) [PMID 32707033]; GOLGA2 (IntAct/BioGRID) [PMID 25416956]; GSTP1 (IntAct/BioGRID) [PMID 32707033]; HAL (IntAct/BioGRID) [PMID 32707033]; HNF4A (BIND) [PMID 14988562].
CDKL3 interacts with HNRNPH1 (BioGRID) [PMID 26760575]; HSPA8 (IntAct/BioGRID) [PMID 28514442]; HSPB1 (IntAct/BioGRID) [PMID 32707033]; IDE (IntAct/BioGRID) [PMID 32707033]; IKZF1 (IntAct/BioGRID) [PMID 32296183]; KANK2 (IntAct/BioGRID) [PMID 32296183]; KASH5 (IntAct/BioGRID) [PMID 25416956]; KRTAP10-9 (IntAct/BioGRID) [PMID 25416956]; LACRT (IntAct/BioGRID) [PMID 32707033]; LRP2BP (IntAct/BioGRID) [PMID 32296183]; LRRK2 (IntAct/BioGRID) [PMID 29513927]; LSM14A (IntAct/BioGRID) [PMID 32707033]; LTF (IntAct/BioGRID) [PMID 32707033]; LZTS2 (IntAct/BioGRID) [PMID 25416956]; MAPK12 (IntAct/BioGRID) [PMID 32707033]; MAX (BIND) [PMID 12808131]; MCC (IntAct/BioGRID) [PMID 32296183]; MDFI (IntAct/BioGRID) [PMID 25416956]; MTUS2 (IntAct/BioGRID) [PMID 25416956, 31515488, 32296183]; MYC (BIND) [PMID 12808131]; PARK7 (IntAct/BioGRID) [PMID 32707033]; PICK1 (IntAct/BioGRID) [PMID 32296183]; PIH1D2 (IntAct/BioGRID) [PMID 32296183]; PNP (IntAct/BioGRID) [PMID 32707033]; POF1B (IntAct/BioGRID) [PMID 32707033].
CDKL3 interacts with PRB3 (IntAct/BioGRID) [PMID 32707033]; PRDX6 (IntAct/BioGRID) [PMID 32707033]; RABEP1 (IntAct/BioGRID) [PMID 32296183]; SERPINB3 (IntAct/BioGRID) [PMID 32707033]; SMPD2 (IntAct/BioGRID) [PMID 32707033]; SMR3B (IntAct/BioGRID) [PMID 32707033]; SNRNP70 (IntAct/BioGRID) [PMID 21988832]; SRPK1 (IntAct/BioGRID) [PMID 23602568]; STAMBP (IntAct/BioGRID) [PMID 26186194, 28514442, 33961781]; STK32A (IntAct/BioGRID) [PMID 32707033]; TAF1 (BIND) [PMID 12808131]; TGM1 (IntAct/BioGRID) [PMID 32707033]; TRIM27 (IntAct/BioGRID) [PMID 25416956, 32296183]; TRIM37 (IntAct/BioGRID) [PMID 32296183]; TTF2 (IntAct/BioGRID) [PMID 21988832]; ZBTB14 (IntAct/BioGRID) [PMID 25416956]; ZBTB43 (IntAct/BioGRID) [PMID 32296183]; ZBTB8A (IntAct/BioGRID) [PMID 25416956, 32296183]; ZG16B (IntAct/BioGRID) [PMID 32707033]; ZRANB1 (IntAct/BioGRID) [PMID 32296183].